GO term: regulation of macrophage chemotaxis
Species: Bos taurus
Database: Gene Ontology annotations
Description: Any process that modulates the rate, frequency or extent of macrophage chemotaxis. Macrophage chemotaxis is the movement of a macrophage in response to an external stimulus.
Identifier: GO:0010758
Parent terms: is a regulation of leukocyte chemotaxis; is a regulation of macrophage migration
Regulates: regulates macrophage chemotaxis
Child terms with annotated genes: positive regulation of macrophage chemotaxis (4); negative regulation of macrophage chemotaxis (1)
Aspect: biological process
Evidence codes: IBA biological aspect of ancestor; IEA electronic annotation

Genes annotated directly (2):
- MTUS1 (microtubule associated scaffold protein 1): involved in, IBA
- PTK2B (protein tyrosine kinase 2 beta): involved in, IEA

Further genes annotated to more specific terms (5):
- C5 (complement C5)
- CCL5 (C-C motif chemokine ligand 5)
- CMKLR1 (chemerin chemokine-like receptor 1)
- CXCL17 (C-X-C motif chemokine ligand 17)
- MSTN (myostatin)
